Organism: Homo sapiens
Source: INOH, ConsensusPathDB

Genes (45):
- RAF1 (Raf-1 proto-oncogene, serine/threonine kinase)
- CSF1R (colony stimulating factor 1 receptor)
- STAT5A (signal transducer and activator of transcription 5A)
- MAP3K14 (mitogen-activated protein kinase kinase kinase 14)
- SOS2 (SOS Ras/Rho guanine nucleotide exchange factor 2)
- PDPK1 (3-phosphoinositide dependent protein kinase 1)
- PIK3CA (phosphatidylinositol-4,5-bisphosphate 3-kinase catalytic subunit alpha)
- ELK4 (ETS transcription factor ELK4)
- JUN (Jun proto-oncogene, AP-1 transcription factor subunit)
- CDC42 (cell division cycle 42)
- SHC2 (SHC adaptor protein 2)
- MAPK3 (mitogen-activated protein kinase 3)
- ELK1 (ETS transcription factor ELK1)
- SHC1 (SHC adaptor protein 1)
- MAP3K1 (mitogen-activated protein kinase kinase kinase 1)
- NCK1 (NCK adaptor protein 1)
- PDGFB (platelet derived growth factor subunit B)
- MAPK8 (mitogen-activated protein kinase 8)
- PIK3CB (phosphatidylinositol-4,5-bisphosphate 3-kinase catalytic subunit beta)
- PTPN11 (protein tyrosine phosphatase non-receptor type 11)
- STAT5B (signal transducer and activator of transcription 5B)
- MAPK1 (mitogen-activated protein kinase 1)
- MAP2K4 (mitogen-activated protein kinase kinase 4)
- PIK3R2 (phosphoinositide-3-kinase regulatory subunit 2)
- NRAS (NRAS proto-oncogene, GTPase)
- PDGFA (platelet derived growth factor subunit A)
- PLCG1 (phospholipase C gamma 1)
- RASA1 (RAS p21 protein activator 1)
- PAK1 (p21 (RAC1) activated kinase 1)
- CRK (CRK proto-oncogene, adaptor protein)
- ARHGEF6 (Rac/Cdc42 guanine nucleotide exchange factor 6)
- SHC3 (SHC adaptor protein 3)
- PIK3CD (phosphatidylinositol-4,5-bisphosphate 3-kinase catalytic subunit delta)
- PIK3R1 (phosphoinositide-3-kinase regulatory subunit 1)
- KRAS (KRas proto-oncogene, GTPase)
- GRB2 (growth factor receptor bound protein 2)
- AKT1 (AKT serine/threonine kinase 1)
- MAP2K1 (mitogen-activated protein kinase kinase 1)
- PDGFRB (platelet derived growth factor receptor beta)
- AKT2 (AKT serine/threonine kinase 2)
- AKT3 (AKT serine/threonine kinase 3)
- PDGFRA (platelet derived growth factor receptor alpha)
- MAP2K2 (mitogen-activated protein kinase kinase 2)
- SOS1 (SOS Ras/Rac guanine nucleotide exchange factor 1)
- HRAS (HRas proto-oncogene, GTPase)

Pathway: PDGF
